# TBX22 (T-box transcription factor 22)

Organism: Homo sapiens
Source: ChEA3 tissue library, liver
Content: genes co-expressed with the factor in samples of this tissue

Co-expressed genes (300):
RP11-320J16.1, PAX1, FGFR3P5, XXBAC-BPG118E17.10, RP1-172B20.6, BAK1P2, RFPL4AP1, RP11-568G20.2, OR7G3, RP11-302F12.2, ACE3P, RP11-1072C15.7, DEFB106A, RP11-449J3.3, RAB9AP4, OR7E18P, OR5BD1P, TRIM60P16, RP11-56P9.5, SERBP1P2, CTD-2007F2.1, OR4D7P, GS1-466O4.2, RP11-412B14.2, AC008265.2,
NTAN1P3, SPRR2G, RP11-498E11.2, ZNF619P1, XPO6P1, NTF6G, RP11-220H4.2, RP11-340I6.4, RP11-93O17.1, RP1-139D8.6, SUPT20HL1, RARRES2P5, RP11-114H7.2, TET1P1, OFD1P18Y, BUB3P1, NDUFA5P1, SLC25A51P2, SNRPEP8, DEFB121, RP11-444B24.2, SEPTIN7P4, HAUS6P2, ZNRF4, RP3-340H11.2,
CLIC4P3, IPPKP1, FAM231A, IGKV3D-25, NEFHP1, RP11-318I4.2, CTD-2267D19.7, OR6C7P, PSMB11, GOLGA2P2Y, PRR13P7, NDUFB4P3, RP11-641A6.8, OR10J9P, CTB-83J4.3, RP11-536C10.1, TRGVB, SDR9C7, TRBV6-7, AC138517.5, CTC-447K7.1, TRAV39, SIRPD, TRAV27, H3P41,
RP11-963H1.1, RP11-471G13.2, RP11-52B19.1, C1DP2, RP11-30P21.2, YBX1P5, HNRNPLP1, UQCRHP3, RP11-240E2.2, RPL5P13, HSPE1P14, RP11-744K17.8, OXGR1, RP11-638L3.4, PCMTD1P1, SUMO1P1, RP11-405F3.2, RPS12P10, RP11-742D12.1, RP3-520B18.1, PES1P2, TRIM49C, RP11-467L19.6, RPL23AP56, RP11-347H15.3,
CCR12P, PGDP1, AC093716.1, TRAV8-1, SPEM2, TRAV7, IGLV3-13, RP11-745I13.1, HIGD1AP5, AC060834.2, TBL1YP1, RPL14P5, RP11-334E6.2, TRDV3, RP11-876N24.1, RP11-216N21.2, RPS15AP27, RP1-102G20.2, RP11-293B20.2, RP4-673D20.6, FCF1P6, MUPP, VSTM1, CAPSL, RP11-46I8.4,
ACTR3BP3, MNDA, KB-1042C11.1, NANOGP8, RP11-56H16.1, RP11-795A2.3, RP11-334E6.4, ANP32CP, GNAI2P1, CTD-2545M3.6, RPSAP73, RP11-44F14.4, CDC14C, CLUHP8, RP11-106D4.3, OR7E22P, RP11-753B7.2, AP1B1P1, EDDM3CP, MTCYBP13, DEFB126, PRELID3BP1, TGM6, ZNF705B, RP11-368M16.10,
RP11-74D7.1, KRT72, CICP7, PILRA, RP11-509M23.1, RP11-986G18.3, AC005094.2, FCN1, RPSAP71, MCCD1P1, RP11-275A14.1, RP11-368J22.2, WARS2P1, CTD-2509G16.1, RP11-191A15.2, CPNE9, CLEC4A, IL17F, RPL32P33, CHAT, IGFL1P2, DYNLL1P2, RP3-477M7.5, SPATA31A1, C1orf185,
LST1, CMTM2, POU5F1P6, RPL9P33, PPP1R2P5, ANAPC10P1, RP1-66H9.1, RP3-388M5.8, CEACAMP3, AC104306.1, RP11-409O11.3, PROK2, ANKRD62P1, NIFKP1, CH17-13I23.2, AC011380.8, RBISP1, HADHAP1, RANP8, AC069213.4, HNRNPA3P1, MED15P6, HMGB1P4, APOBEC3A, TRIM63,
RP13-672B3.5, KCNC1, KRT32, AC025750.7, RP11-184C23.1, CD300LB, RPS2P52, CKLF-CMTM1, SIRPB1, TRAV2, XKR3, C19orf38, CMTM1, RP11-357G3.1, NIFKP3, ANKDD1B, MTND5P2, CTB-1048E9.7, FCGR3B, CHRFAM7A, RP11-44F14.1, CD52, IGHV4OR15-8, RP11-214J9.1, OR2R1P,
RP11-488L18.1, CCR3, AC008753.3, ARF4P4, RP11-430G17.1, S100Z, RPL21P103, SIGLEC5, RP11-934B9.3, TSBP1, SNRPFP4, RPL23AP39, RP11-597G23.1, RP11-27M5.1, TRAV20, MYBPHL, DMRT1, RAP2B, PADI2, FAM204BP, FAM197Y4, OR5M8, EIF3LP3, PDYN, RP11-380G5.3,
RPSAP49, MKRN6P, AIF1, OST4, RP11-122G18.9, ELSPBP1, CCNQP1, RPL12P8, SPATA3, RP11-330H6.5, CCNB2P1, RP11-439E19.6, RD3L, IL3, RP11-85G20.1, AC004899.3, NUTM1, SNRPCP19, TMEM50A, AC007325.1, ADIG, IGSF6, CD300LF, RPL21P127, RPS20P32,
DRD5P1, AL590762.6, LY86, PDCD10, P2RY13, RP13-347D8.7, ZNF438, KRT18P33, GLYATL2, RP11-546B8.5, TMEM70, TP53TG3E, BCL2A1, RP11-510M2.7, RP4-576H24.2, EVI2B, RP11-33E15.1, RP5-882O7.4, RGS18, C1orf56, RUBCNL, RP11-326I11.1, DMRTC2, FABP7P2, BNIP3P11
